Organism: Homo sapiens
Source: miEAA, miRPathDB GO Cellular component mature

microRNAs (2):
- hsa-miR-656-5p
- hsa-miR-34a-5p

microRNA set: costamere
